Organism: Homo sapiens
Source: Gene Ontology annotations
Aspect: biological process
Evidence codes: IBA biological aspect of ancestor; IDA direct assay; IEA electronic annotation; ISS sequence or structural similarity

Genes annotated directly (6):
- HLA-A (major histocompatibility complex, class I, A): involved in, IDA PMID:36104323
- PDIA3 (protein disulfide isomerase family A member 3): involved in, IDA PMID:17603487
- TAPBPL (TAP binding protein like): involved in, IDA PMID:26869717; IBA
- CALR (calreticulin): involved in, IEA; ISS PMID:11825569
- TAPBP (TAP binding protein): involved in, IDA PMID:10636848; IDA PMID:17603487; IBA
- B2M (beta-2-microglobulin): involved in, IDA PMID:36104323

Complexes and other annotated entities (1):
- Tapasin-ERp57 complex: involved in, IDA PMID:17603487

GO term: peptide antigen assembly with MHC class I protein complex
The binding of a peptide to the antigen binding groove of an MHC class I protein complex. Class I here refers to classical class I molecules.
Identifier: GO:0002502
Parent terms: is a peptide antigen assembly with MHC protein complex; part of MHC class I protein complex assembly; part of antigen processing and presentation of peptide antigen via MHC class I
